antigen binding
Bos taurus, Gene Ontology annotations

Binding to an antigen, any substance which is capable of inducing a specific immune response and of reacting with the products of that response, the specific antibody or specifically sensitized T-lymphocytes, or both. Binding may counteract the biological activity of the antigen. Antigen binding by an MHC protein complex allows the antigen to be displayed to a T cell or NK cell.

Identifier: GO:0003823
Parent terms: is a binding
Child terms with annotated genes: lipid antigen binding (6); peptide antigen binding (23); protein antigen binding (1)
Aspect: molecular function
Evidence codes: IBA biological aspect of ancestor; IEA electronic annotation; ISS sequence or structural similarity

Genes annotated directly (4):
- C3 (complement C3): enables, ISS
- C4A (complement component 4A): enables, ISS
- GP2 (glycoprotein 2): enables, IEA
- TOPORS (TOP1 binding arginine/serine rich protein, E3 ubiquitin ligase): enables, IEA

Genes annotated directly: enables, IBA (9):
A0A3Q1LKV0, A0A3Q1LPG0, A0A3Q1M3L6, A0A3Q1M667, FCN1, G3MXG6, G3N148, G3N1H5, LOC104968484

Further genes annotated to more specific terms (30):
A0A3Q1LT19, A0A3Q1M3D2, A0A3Q1M845, A0A3Q1MQC2, A0A3Q1N0W0, B2M, BoLA, BOLA-DOA, BOLA-DQA2, BOLA-DQB1, BOLA-DRA, BOLA-DRB2, BOLA-DRB3, CD1A, CD1B5, CD1D, CD1E, DHCR24, E1BI37, F1MUR8, G3X693, G5E5T5, G5E6H7, LCK, LOC512672,
MAML1, P13752, P13753, PSAP, TAPBP
